# OR51G1

Organism: Homo sapiens
Source: miEAA, miRTarBase mature

microRNAs (4):
hsa-miR-1323, hsa-miR-548o-3p, hsa-miR-5582-3p, hsa-miR-6834-3p
